# ZNF322 (zinc finger protein 322)

Organism: Homo sapiens
Source: ChEA3 tissue library, retina
Content: genes co-expressed with the factor in samples of this tissue

Co-expressed genes (300):
ZNF22, ELMOD2, ZBTB26, ZNF189, ZNF512, ZBTB5, ZNF84, ZSCAN26, ZSCAN9, SETDB1, WDR48, CCNT2, H3-3A, SMARCAD1, ANKRD49, YAE1, ZNF10, TSTD2, SPIN1, WDCP, TAF11, AASDHPPT, PURG, NAALAD2, CASD1,
EIF4A2, TADA1, TRIM24, PIGF, CEP68, LDAH, ZKSCAN7, ZFP62, ING3, CRBN, IQCB1, ZNF3, SF3B1, PTMA, TMTC4, OSGEPL1, ZBTB39, ZNF140, MTF2, STOX2, DCTN4, PCDHB15, KMT5B, RPL7, MAPK8,
RCBTB2, SPAST, ZNF454, ZNF184, ZNF138, ZBTB41, MTERF2, ADGRA3, EIF3EP1, SESTD1, EPC2, TIA1, FUBP1, SLC25A36, NR2C1, MATR3, MARCHF6, KIDINS220, EFCAB7, LZTFL1, DACH1, MEAF6, ZNF33B, PPIEL, FNBP1L,
ARL5B, DHX9, TMEM170B, REV1, TNKS, HSF2, ZNF300, CGGBP1, KLHL7, C2CD5, RPS3A, MED7, RNF38, TMEM218, MMUT, ZBED5, PUM2, RNF144A, PDE7A, NSD3, ZBTB10, ZBED8, ZNF248, ZNF32, ASTE1,
UBTD2, MEX3A, USPL1, CIBAR1, ZNF502, PHF10, TTC14, THAP9, KIAA0408, TFDP2, CYP2R1, ZNF436, RP4-635E18.9, RPL22, VASH2, NFYA, PBRM1, ANKRA2, RBM4B, SENP7, MED23, ZFP37, CREB1, CBLB, C9orf72,
KLHL23, WDR82, SLC16A9, GSTA4, NBPF12, GPHRB, ZNF354C, RBM8A, PNISR, BTF3L4, SAMTOR, ZSCAN12, MRPS31, CDH12P2, PRP4K, SATB1, SOX2, ZNF197, ZNF662, ZC2HC1A, HNRNPK, ZNF117, MSANTD3-TMEFF1, WDR19, ZSCAN16,
UBE2E3, GRIA2, AASDH, DHX15, EPM2AIP1, DHX36, ACTR8, TOP2B, C14orf39, CNOT6, DMTF1, TMEM168, ZNF691, TRMT13, ARL14EP, PGAP1, MLLT10, VPS45, CAMSAP2, CAVIN4, MAP3K7, PPP2R3C, EFS, MAB21L1, PDIK1L,
NPR2, CREBZF, SMARCA5, CRACD, FBXO11, CCNA1, CLK1, ADGRL2, RP3-403A15.5, VTA1, YEATS4, HNRNPLL, ZBED8L, TSPYL4, GPM6A, PLEKHA8, SNRPGP10, ACADM, VANGL2, TMEM260, PPWD1, CSTF2T, RCOR3, NAA16, PTPRO,
ZNF12, RPS24, CPSF6, ATF2, ANAPC4, CREB3L4, MAP4K3, RP4-777O23.3, CEP15, UBXN2B, PTPRD, FAM76B, HNRNPDL, RBPJ, RP11-488L18.6, CERS6, MYCL, SEPSECS, ZSCAN21, CDK19, ZNF572, PMS1, SLC35A1, KBTBD6, KLHL9,
COMMD2, RNF146, PDCL3P4, SNAPC3, PCGF3, STMN1, AC007386.3, RFX3, CETN3, NR2E1, ZNF664, DTX4, DENND6A, GNPDA2, WDR33, LRRN3, SIRT1, CCDC14, NWD2, SUPT7L, BEND5, GTF2I, RBM12B, ZFP69, TRIM71,
HMGB1, STON1, ING4, RPL30, ZSCAN23, CXXC4, PPP4R3B, AADAT, KCTD3, ANKRD18EP, SFPQ, RP11-611L7.2, PELI1, CEPT1, RAD21, LZIC, RBBP4, NELL2, ERV3-1, ADHFE1, CCDC112, XPR1, LAMTOR3, DNALI1, CHD4,
GRIP1, SP3, TRIM45, PAX6, U2SURP, SRPK2, CCT6A3P, HNRNPU, SRSF3, LRRTM2, THUMPD2, PTBP2, NFYB, NHLRC3, TMEM216, SORCS1, VPS41, ZNF214, CXCR4, YTHDC1, ZNF608, NSUN6, ZKSCAN4, FAM184A, AC125232.1
